GO term: protein N-terminal-serine acetyltransferase activity
Species: Pseudomonas aeruginosa PAO1
Database: Gene Ontology annotations
Description: Catalysis of the reaction: acetyl-CoA + N-terminal L-seryl-[protein] = CoA + H+ + N-terminal Nalpha-acetyl-L-seryl-[protein].
Identifier: GO:1990189
Synonyms: peptide-serine-alpha-N-acetyltransferase activity
Parent terms: is a protein-N-terminal amino-acid acetyltransferase activity
Aspect: molecular function
Evidence codes: IBA biological aspect of ancestor

Genes annotated directly (2):
- PA3248 (hypothetical protein): enables, IBA
- PA5433 (hypothetical protein): enables, IBA
